Organism: Xenopus tropicalis
Source: Alliance of Genome Resources disease annotations
Evidence codes: IEA electronic annotation

Associated genes (1):
- pfn1 (profilin 1): implicated via orthology, IEA based on PFN1 (Hsa)

Disease: Paget disease of bone 7
A Paget disease of bone that is characterized by persistent and long-lasting active bone resorption, resulting in severe skeletal deformities and high levels of serum alkaline phosphatase and bone turnover markers and that has material basis in heterozygous mutation in the PFN1 gene on chromosome 17p13.
Identifier: DOID:0051099
Synonyms: Paget's disease of bone 7; PAGET DISEASE OF BONE 7, EARLY-ONSET
Parent terms: is a Paget disease of bone
